UMP salvage
Xenopus tropicalis, Gene Ontology annotations

Any process which produces UMP, uridine monophosphate, from derivatives of it (e.g. cytidine, uridine, cytosine) without de novo synthesis.

Identifier: GO:0044206
Synonyms: UMP biosynthesis via nucleoside salvage pathway; UMP biosynthetic process via nucleoside salvage pathway
Parent terms: is a UMP biosynthetic process; is a pyrimidine ribonucleotide salvage
Aspect: biological process
Evidence codes: IEA electronic annotation; ISS sequence or structural similarity

Genes annotated directly (1):
- uck2 (uridine-cytidine kinase 2): acts upstream of or within, ISS; IEA

Genes annotated directly: acts upstream of or within, IEA (5):
- upp2 (uridine phosphorylase 2)
- upp1 (uridine phosphorylase 1)
- uck1 (uridine-cytidine kinase 1)
- uckl1 (uridine-cytidine kinase 1-like 1)
- LOC116407971
